# Dextromethorphan

Organism: Homo sapiens
Source: Harmonizome dataset DrugBank Drug Targets
Set type: drug
Association: protein-drug associations by manual literature curation
Measurement: association by literature curation

An organic heterotetracyclic compound that is morphinan substituted by a methoxy group at position 3 and a methyl group at position 7. It is used as an antitussive drug for suppressing cough. (Chemical Entities of Biological Interest Ontology, CHEBI_4470)

Genes (30):
- ABCB1 (ATP binding cassette subfamily B member 1)
- CHRNA2 (cholinergic receptor nicotinic alpha 2 subunit)
- CHRNA3 (cholinergic receptor nicotinic alpha 3 subunit)
- CHRNA4 (cholinergic receptor nicotinic alpha 4 subunit)
- CHRNA7 (cholinergic receptor nicotinic alpha 7 subunit)
- CHRNB2 (cholinergic receptor nicotinic beta 2 subunit)
- CHRNB4 (cholinergic receptor nicotinic beta 4 subunit)
- CYBA (cytochrome b-245 alpha chain)
- CYBB (cytochrome b-245 beta chain)
- CYP2B6 (cytochrome P450 family 2 subfamily B member 6)
- CYP2C19 (cytochrome P450 family 2 subfamily C member 19)
- CYP2C8 (cytochrome P450 family 2 subfamily C member 8)
- CYP2C9 (cytochrome P450 family 2 subfamily C member 9)
- CYP2D6 (cytochrome P450 family 2 subfamily D member 6 (gene/pseudogene))
- CYP2E1 (cytochrome P450 family 2 subfamily E member 1)
- CYP3A5 (cytochrome P450 family 3 subfamily A member 5)
- CYP3A7 (cytochrome P450 family 3 subfamily A member 7)
- GRIN3A (glutamate ionotropic receptor NMDA type subunit 3A)
- NCF1 (neutrophil cytosolic factor 1)
- NCF2 (neutrophil cytosolic factor 2)
- NCF4 (neutrophil cytosolic factor 4)
- OPRD1 (opioid receptor delta 1)
- OPRK1 (opioid receptor kappa 1)
- OPRM1 (opioid receptor mu 1)
- PGRMC1 (progesterone receptor membrane component 1)
- RAC1 (Rac family small GTPase 1)
- RAC2 (Rac family small GTPase 2)
- SIGMAR1 (sigma receptor chaperone 1)
- SLC6A2 (solute carrier family 6 member 2)
- SLC6A4 (solute carrier family 6 member 4)

Link: http://www.drugbank.ca/drugs/DB00514
